intermediate filament binding
Homo sapiens, Harmonizome dataset GO Molecular Function Annotations 2015

Interacting selectively and non-covalently with an intermediate filament, a distinct elongated structure, characteristically 10 nm in diameter, that occurs in the cytoplasm of higher eukaryotic cells. Intermediate filaments form a fibrous system, composed of chemically heterogeneous subunits and involved in mechanically integrating the various components of the cytoplasmic space. (Gene Ontology, GO_0019215)

Link: http://amigo.geneontology.org/amigo/term/GO:0019215
Set type: molecular function

Genes (9):
- KRT14 (keratin 14)
- KRT74 (keratin 74)
- MTM1 (myotubularin 1)
- NES (nestin)
- PKP1 (plakophilin 1)
- PKP2 (plakophilin 2)
- SIRT1 (sirtuin 1)
- SYNM (synemin)
- VIM (vimentin)
